Organism: Rattus norvegicus
Source: Gene Ontology annotations
Aspect: molecular function
Evidence codes: IEA electronic annotation; ISO sequence orthology

Genes annotated directly (1):
- Ubr2: enables, IEA; ISO

Further genes annotated to more specific terms (5):
Pcgf3, Rnf168, Rnf2, Pcgf5, Trim37

GO term: histone H2A ubiquitin ligase activity
Catalysis of the transfer of ubiquitin to a histone H2A substrate.
Identifier: GO:0141053
Parent terms: is a histone ubiquitin ligase activity
Child terms with annotated genes: histone H2AK15 ubiquitin ligase activity (1); histone H2AK119 ubiquitin ligase activity (4)
